Organism: Homo sapiens
Source: Harmonizome dataset HMDB Metabolites of Enzymes
Set type: metabolite
Association: protein-metabolite associations by manual literature curation
Measurement: association by literature curation

Genes (44):
- B3GALT4 (beta-1,3-galactosyltransferase 4)
- PIGV (phosphatidylinositol glycan anchor biosynthesis class V)
- PIGB (phosphatidylinositol glycan anchor biosynthesis class B)
- PIGH (phosphatidylinositol glycan anchor biosynthesis class H)
- CD1C (CD1c molecule)
- PIGY (phosphatidylinositol glycan anchor biosynthesis class Y)
- GM2A (ganglioside GM2 activator)
- B3GALT5 (beta-1,3-galactosyltransferase 5)
- PIGQ (phosphatidylinositol glycan anchor biosynthesis class Q)
- PIGM (phosphatidylinositol glycan anchor biosynthesis class M)
- GBGT1 (globoside alpha-1,3-N-acetylgalactosaminyltransferase 1 (FORS blood group))
- CD1B (CD1b molecule)
- PIGZ (phosphatidylinositol glycan anchor biosynthesis class Z (Gwada blood group))
- PIGL (phosphatidylinositol glycan anchor biosynthesis class L)
- PIGO (phosphatidylinositol glycan anchor biosynthesis class O)
- B4GALNT1 (beta-1,4-N-acetyl-galactosaminyltransferase 1)
- LBP (lipopolysaccharide binding protein)
- ST8SIA1 (ST8 alpha-N-acetyl-neuraminide alpha-2,8-sialyltransferase 1)
- NEU3 (neuraminidase 3)
- PIGN (phosphatidylinositol glycan anchor biosynthesis class N)
- GPAA1 (glycosylphosphatidylinositol anchor attachment 1)
- PIGU (phosphatidylinositol glycan anchor biosynthesis class U)
- PIGA (phosphatidylinositol glycan anchor biosynthesis class A)
- PLEKHA8 (pleckstrin homology domain containing A8)
- ST3GAL5 (ST3 beta-galactoside alpha-2,3-sialyltransferase 5)
- CPTP (ceramide-1-phosphate transfer protein)
- GBA2 (glucosylceramidase beta 2)
- PIGX (phosphatidylinositol glycan anchor biosynthesis class X)
- PLEKHA8P1 (pleckstrin homology domain containing A8 pseudogene 1)
- CD1A (CD1a molecule)
- GLTPD2 (glycolipid transfer protein domain containing 2)
- PIGT (phosphatidylinositol glycan anchor biosynthesis class T)
- CD1E (CD1e molecule)
- PIGC (phosphatidylinositol glycan anchor biosynthesis class C)
- PIGP (phosphatidylinositol glycan anchor biosynthesis class P)
- PIGK (phosphatidylinositol glycan anchor biosynthesis class K)
- PIGF (phosphatidylinositol glycan anchor biosynthesis class F)
- B3GNT5 (UDP-GlcNAc:betaGal beta-1,3-N-acetylglucosaminyltransferase 5)
- GLTP (glycolipid transfer protein)
- CD1D (CD1d molecule)
- PIGS (phosphatidylinositol glycan anchor biosynthesis class S)
- NPC2 (NPC intracellular cholesterol transporter 2)
- PIGW (phosphatidylinositol glycan anchor biosynthesis class W)
- PIGG (phosphatidylinositol glycan anchor biosynthesis class G (EMM blood group))

Set: Ganglioside GM2 (d18:0/22:1(13Z))
Link: http://www.hmdb.ca/metabolites/HMDB11902
